Organism: Homo sapiens
Source: Enrichr library Rummagene signatures
Set type: gene sets mined from supplementary tables of open-access papers
Resource: https://rummagene.com/

Labelled up (433):
LIPA RENBP SLA EVI2B MYL12A CSTB LAMP3 YWHAB PRICKLE1 FCGR2A LEPR FCN1 CTSC GPRC5A ANXA11 CAPN1 LASP1 MAP2K1 TMEM237 TGFBI CFD WNT2B CLEC12A PLD3 PLAUR
CDC42EP1 TRAF3IP2 PPP1R9B GAS6 LGALS1 ARHGAP30 ADAM19 ASGR2 FADS3 SDC2 LYZ SLAMF7 RARG IGSF6 HNMT B2M FMNL1 SYK HLA-DMA SLC11A1 SERPINF1 EFHD2 SH3BP1 TRPV2 CORO1A
IGFBP5 SERPINA11 ARHGEF2 ITIH5 IFI44 FXYD5 PLPP2 IL1RN TREM2 ARG2 PAX8 DENND1C ACTA2 PTPRC BMP2 NFATC1 CDK2AP2 CTLA4 WDFY4 TLR7 FNIP2 RGS14 GRK3 MEGF10 CELF2
PDGFRA FBLN1 MS4A8 IRF5 PICALM IFI30 ITPR3 PMP22 HK3 FCN2 RBPMS UPP1 QSOX1 TMED3 NCF4 FTH1 TPM2 IL1B LYN HLA-DRA CD74 HTRA3 SULT1C4 SHISA3 SAMHD1
MSR1 LGALS3 MAOB OSTF1 TMEM106C AOAH CADM1 EHBP1L1 SAT1 FABP5P3 PSMD8 SPHK1 CYTH4 DOCK8 HSPA2 PLD4 RARRES1 FHL3 NPC2 TNFRSF12A PIK3AP1 RAB20 HLA-DOB ASGR1 COL6A1
TINAGL1 GDF10 CYBRD1 SPON1 NAV3 CYBA SAA2 GSTO1 SH3KBP1 FOS GSDMD CNN2 ZPR1 TSPO COL1A1 GRN NFKB1 PSMB8 NCOR2 BTK FABP5 ITGAV SAMSN1 GPR137B MAPKAPK3
APOA1 FRRS1 PSD4 ZBTB7C TREM1 CCR2 MILR1 NCKAP1L FMOD SSU72 ENG SULF1 ZFP36 SH3BGRL3 PTPN6 PREX1 ANXA2 DENND2D RASAL3 TRPM2 RAB5C NCF2 IRF8 CSF2RA RIN3
USH1C FMO5 CLCF1 ENPP1 ELK3 TPI1 TPCN1 TSHZ3 ADAMTS2 RAB10 IRAK3 GALK2 CD53 SH3BGRL FCGR1BP TCIRG1 CLEC7A NAV1 GNAI2 SIRPA RGS19 TWF2 NCKIPSD SNX10 WWC1
DOK2 ACTG2 JPH1 FTL ZYX MPEG1 CRYBB1 WAS NFAM1 VAV1 ANGPTL4 ACTB OSR2 NRROS CAPNS1 ARHGAP4 FCGR2B RNASE4 HCRTR1 PSTPIP1 CNDP2 CPT1A SPATS2L CDH11 PPM1H
CAPG LCP1 CHMP4B KANK2 MAP4K1 SHF GM2A ACTN1 NANS TPM4 OXCT1 UCP2 MMP2 ARRB1 HADHB ITGAL CASP8 RAB3IL1 CD84 BCL2A1 SAA1 SERPINB8 FADS6 RHBDF2 FES
CTSZ ARPC1B CNP NCOA4 TNFRSF1B RBKS LMO7 VASH1 PLIN3 EMP3 ISLR CA2 COLEC12 PARP12 EVI2A SLC6A6 ARHGDIB IER5L SIPA1 PLCB2 TMEM156 C1R PLIN2 DEGS1 CXCL16
SMAD9 HEBP2 SERPINA1 ADAMDEC1 LAPTM5 CD4 DRAM1 MASP1 PIK3R5 FERMT3 ANXA1 PTPRE LGMN FSCN1 QPCT ANXA2P2 BCL2L14 CAST OLFML3 ACO1 ARL4C AGPAT2 MEF2C ADAM28 FGR
COL1A2 CTIF ARID5A RAB7A INF2 INPP5D PRKAG2 CLIC1 DENND3 PDE9A TLR2 HTRA1 NTN1 FCGR2C COL8A1 CD44 TSPAN15 UNC93B1 PSMA6 CAPN3 SPN CD63 FCGR3A ITGB7 RALB
SHFL TAGLN FYN CD5 SULT1C3 ANXA3 LIMA1 SLC39A1 FAM20A ICAM1 KLHL6 FBN1 GPR183 KLF4 SPI1 ADGRG5 EMILIN1 PPP1R16B CLEC3B CHMP4BP1 TGFB1 CBR3 MYL12B RNF181 CNR1
AHNAK2 IFI44L FCGR3B THBS2 CCDC88B CD37 SERPINB1 CSF2RB SEPTIN1 ADGRD1 TUBA4A SCAMP5 CA12 TXN CHRDL2 KBTBD7 MFSD12 TUBB6 EMILIN2 CFL1 APP KIAA1217 CYP4V2 LRRC25 ST6GAL1
GPC1 ADORA3 GAL3ST4 DOK3 SCIN RIPK3 KCNT1 SEMA4A TGFB1I1 RGS2 JUNB FNBP1 CD86 PYCARD APBB1IP SPP1 FILIP1L TIMP1 ADCY7 BIN2 SASH3 FCGR1A ADAMTS14 TMEM150B FMNL3
PLXND1 CTSB TMEM132C SPCS2 GJA4 IGFBP6 IL15RA S100A11 DOK1 MDFI ZFP36L1 RAC1 ARHGAP45 SQOR STING1 BMP4 CEMIP ARF6 SLC7A7 TRIOBP VAT1 CORO1B CMKLR1 TF CIITA
CDH1 SLC17A9 IL2RG ATP6V0D1 WIPF1 HCK TIMP2 AXL

Gene set: PMC5994657-40781 2018 171 MOESM1 ESM.xls-Up-regulated In Follicular-Gene Symbole
Study: PMC5994657
